# Vertebral segmentation defect

Organism: Homo sapiens
Source: Human Phenotype Ontology gene annotations

An abnormality related to a defect of vertebral separation during development.

Genes with this phenotype in their diseases (56):
- GRIP1 (glutamate receptor interacting protein 1): Fraser syndrome (ORPHA:2052, occasional)
- ELN (elastin): Williams syndrome (ORPHA:904, occasional)
- KRAS (KRas proto-oncogene, GTPase): Linear nevus sebaceus syndrome (ORPHA:2612, very frequent)
- STX1A (syntaxin 1A): Williams syndrome (ORPHA:904, occasional)
- HNF1B (HNF1 homeobox B): Mayer-Rokitansky-Küster-Hauser syndrome type 2 (ORPHA:2578, frequent)
- VPS37D (VPS37D subunit of ESCRT-I): Williams syndrome (ORPHA:904, occasional)
- CHRM3 (cholinergic receptor muscarinic 3): Prune belly syndrome (ORPHA:2970, occasional)
- NADSYN1 (NAD synthetase 1): vertebral, cardiac, renal, and limb defects syndrome 3 (OMIM:618845)
- METTL27 (methyltransferase like 27): Williams syndrome (ORPHA:904, occasional)
- WNT4 (Wnt family member 4): Mayer-Rokitansky-Küster-Hauser syndrome type 2 (ORPHA:2578, frequent)
- COL2A1 (collagen type II alpha 1 chain): Dysspondyloenchondromatosis (ORPHA:85198, very frequent)
- MESP2 (mesoderm posterior bHLH transcription factor 2): spondylocostal dysostosis 1, autosomal recessive (OMIM:277300, 12/13); spondylocostal dysostosis 2, autosomal recessive (OMIM:608681); Autosomal recessive spondylocostal dysostosis (ORPHA:2311, very frequent)
- GTF2IRD2 (GTF2I repeat domain containing 2): Williams syndrome (ORPHA:904, occasional)
- BAZ1B (bromodomain adjacent to zinc finger domain 1B): Williams syndrome (ORPHA:904, occasional)
- NCF1 (neutrophil cytosolic factor 1): Williams syndrome (ORPHA:904, occasional)
- HRAS (HRas proto-oncogene, GTPase): Linear nevus sebaceus syndrome (ORPHA:2612, very frequent)
- LFNG (LFNG O-fucosylpeptide 3-beta-N-acetylglucosaminyltransferase): spondylocostal dysostosis 3, autosomal recessive (OMIM:609813, 1/1); Autosomal recessive spondylocostal dysostosis (ORPHA:2311, very frequent)
- RFC2 (replication factor C subunit 2): Williams syndrome (ORPHA:904, occasional)
- LIMK1 (LIM domain kinase 1): Williams syndrome (ORPHA:904, occasional)
- ROR2 (ROR family WNT receptor 2): Autosomal recessive Robinow syndrome (ORPHA:1507, very frequent)
- TNNT3 (troponin T3, fast skeletal type): Sheldon-Hall syndrome (ORPHA:1147, frequent)
- RIPPLY2 (ripply transcriptional repressor 2): Autosomal recessive spondylocostal dysostosis (ORPHA:2311, very frequent)
- TMCO1 (transmembrane and coiled-coil domains 1): Cerebrofaciothoracic dysplasia (ORPHA:1394, frequent)
- GPC3 (glypican 3): Simpson-Golabi-Behmel syndrome (ORPHA:373, very frequent); Simpson-Golabi-Behmel syndrome type 1 (OMIM:312870)
- TMEM270 (transmembrane protein 270): Williams syndrome (ORPHA:904, occasional)
- CHRNG (cholinergic receptor nicotinic gamma subunit): Autosomal recessive multiple pterygium syndrome (ORPHA:2990, frequent)
- GTF2I (general transcription factor IIi): Williams syndrome (ORPHA:904, occasional)
- MID1 (midline 1): Opitz GBBB syndrome (ORPHA:2745, very rare)
- TBX6 (T-box transcription factor 6): Autosomal dominant spondylocostal dysostosis (ORPHA:1797, very frequent); Autosomal recessive spondylocostal dysostosis (ORPHA:2311, very frequent)
- TNNI2 (troponin I2, fast skeletal type): Sheldon-Hall syndrome (ORPHA:1147, frequent)
- BUD23 (BUD23 rRNA methyltransferase and ribosome maturation factor): Williams syndrome (ORPHA:904, occasional)
- DLL3 (delta like canonical Notch ligand 3): spondylocostal dysostosis 1, autosomal recessive (OMIM:277300, 12/13); Autosomal recessive spondylocostal dysostosis (ORPHA:2311, very frequent)
- CDC45 (cell division cycle 45): Meier-Gorlin syndrome 7 (OMIM:617063, 1/15)
- HOXD13 (homeobox D13): VACTERL/VATER association (ORPHA:887, frequent)
- NXN (nucleoredoxin): Autosomal recessive Robinow syndrome (ORPHA:1507, very frequent)
- HES7 (hes family bHLH transcription factor 7): Autosomal recessive spondylocostal dysostosis (ORPHA:2311, very frequent); spondylocostal dysostosis 4, autosomal recessive (OMIM:613686, 3/3)
- DNAJC30 (DnaJ heat shock protein family (Hsp40) member C30): Williams syndrome (ORPHA:904, occasional)
- TBL2 (transducin beta like 2): Williams syndrome (ORPHA:904, occasional)
- FLNB (filamin B): Larsen syndrome (ORPHA:503, occasional); spondylocarpotarsal synostosis syndrome (OMIM:272460)
- FGFR2 (fibroblast growth factor receptor 2): Apert syndrome (ORPHA:87, frequent)
- KYNU (kynureninase): vertebral, cardiac, renal, and limb defects syndrome 2 (OMIM:617661, 2/2)
- TPM2 (tropomyosin 2): Sheldon-Hall syndrome (ORPHA:1147, frequent)
- FKBP6 (FKBP prolyl isomerase family member 6 (inactive)): Williams syndrome (ORPHA:904, occasional)
- NRAS (NRAS proto-oncogene, GTPase): Linear nevus sebaceus syndrome (ORPHA:2612, very frequent)
- MYH3 (myosin heavy chain 3): Sheldon-Hall syndrome (ORPHA:1147, frequent); Autosomal recessive multiple pterygium syndrome (ORPHA:2990, frequent)
- COG1 (component of oligomeric golgi complex 1): COG1-congenital disorder of glycosylation (OMIM:611209, 1/2); COG1-CDG (ORPHA:263508, occasional)
- GPC4 (glypican 4): Simpson-Golabi-Behmel syndrome (ORPHA:373, very frequent)
- NALCN (sodium leak channel, non-selective): Sheldon-Hall syndrome (ORPHA:1147, frequent)
- HNRNPK (heterogeneous nuclear ribonucleoprotein K): Neurodevelopmental disorder-craniofacial dysmorphism-cardiac defect-skeletal anomalies syndrome due to a point mutation (ORPHA:453504, occasional); Au-Kline syndrome (OMIM:616580, 2/2); Neurodevelopmental disorder-craniofacial dysmorphism-cardiac defect-skeletal anomalies syndrome due to 9q21.3 microdeletion (ORPHA:352665, occasional)
- FRAS1 (Fraser extracellular matrix complex subunit 1): Fraser syndrome (ORPHA:2052, occasional)
- CLIP2 (CAP-Gly domain containing linker protein 2): Williams syndrome (ORPHA:904, occasional)
- BMPER (BMP binding endothelial regulator): diaphanospondylodysostosis (OMIM:608022)
- GTF2IRD1 (GTF2I repeat domain containing 1): Williams syndrome (ORPHA:904, occasional)
- FREM2 (FRAS1 related extracellular matrix 2): Fraser syndrome (ORPHA:2052, occasional)
- EIF4H (eukaryotic translation initiation factor 4H): Williams syndrome (ORPHA:904, occasional)
- SALL4 (spalt like transcription factor 4): Acro-renal-ocular syndrome (ORPHA:959, occasional)

Further genes annotated to more specific terms (112):
CHRNA1, EBP, PTDSS1, CCDC22, CPLX1, WDR83OS, WBP11, MYO18B, PTCH2, ZIC3, ACVR1, SUFU, NTN1, DPYSL5, CTBP1, GDF5, FANCI, MNX1, TAF1, FANCB, NSD2, WHCR, KDM6B, ORC1, SF3B2,
SOX5, STAG2, ATP6V1B2, SMAD4, EIF5A, VPS35L, CHD4, HGD, UGGT1, DVL1, MAP3K7, LETM1, DOT1L, CDK10, IL1RN, ASH1L, FGFRL1, WNT7A, JAG1, KDM6A, CHRND, PAICS, MBD5, ENPP1, FGD1,
PORCN, PLOD2, CHD7, TBX5, FEM1B, FGFR1, TBC1D24, WNT5A, GLI3, ACTB, SEMA3E, RAD51, DCC, RBM8A, MAFB, WASHC5, DPP9, ABCC6, TBX2, LRP4, CAPN15, GDF6, ANKRD11, B3GLCT, VANGL1,
RTL1, ALPK3, GNPTAB, KMT2D, POR, DKK1, CHN1, PTCH1, RAD21, SIX6, IKBKG, MEOX1, DST, DNAL4, PUF60, AEBP1, DVL3, H3-3B, MADD, MBTPS2, FUZ, MEG3, FLNA, ASXL2, NOG,
KANSL1, AFF4, SON, SOX2, ATRX, GDF3, FZD2, FKRP, DLK1, NOTCH3, CDH11, FN1

Identifier: HP:0003422
Synonyms: Abnormal spinal segmentation
Parent terms: is a Abnormal vertebral morphology
Child terms with annotated genes: Hemivertebrae (66); Vertebral fusion (76); Cervical segmentation defect (1); Sacral segmentation defect (3)
